# COLO800

Organism: Homo sapiens
Source: Harmonizome dataset DepMap CRISPR Gene Dependency
Set type: cell line
Association: gene-cell line associations by sensitivity of cell line to gene knockdown
Measurement: relative cell proliferation

Cutaneous Melanoma cell line (Cancer Dependency Map)

Genes (961):
ACVR1C, BBIP1, RSPH4A, KRTAP11-1, CRTAC1, TMEM31, HLTF, GYS1, LYZL6, TCEANC, KPRP, SMC1B, KANSL1L, HECW1, SLC39A1, ITK, BPGM, APPL1, OR51D1, IRF5, CRTAM, BNIP5, IL17REL, ADISSP, C2CD4B,
CLDN11, TTLL12, MAPK3, FBXO2, SLC23A3, BHLHA9, MPP4, DHRS7C, CALU, STX8, TRAP1, MTHFS, ZNRF4, OR5J2, PNMA1, FAM124B, PLAA, RAP1GAP2, HPN, FIGNL1, CDKN1B, STMN3, NOS3, FKBP15, SLC5A4,
CHLSN, FTO, TCTN2, TLE2, PGK2, CCL8, CD33, NTRK3, CYP3A4, CCDC158, KIF21A, UGGT2, UPB1, KCNK12, KRT80, ITPRID1, MS4A7, PEX5L, ITGA4, CLSTN2, PDXK, TNFSF9, PCDHA2, SCN1B, R3HCC1L,
AMDHD2, IRX1, SOCS1, AJAP1, MYOM3, POU3F1, ATG14, MTHFD1L, ULK4, PI15, NALCN, UBOX5, IFRD2, TXNL1, GNG3, CD22, TCL1A, INPP4A, GP5, ZSCAN32, ADIPOR1, KCNE5, OPCML, ENDOV, ADIRF,
NALF2, WDFY1, PLXNB1, DHRS3, PEA15, DCAF4L2, GIPR, EFHC1, PLEKHG6, ZFR2, HOATZ, CSHL1, GABRA5, ZDHHC20, SLC18A1, RYR2, WNT5A, GAN, TIAM1, ECHDC2, ZBED3, DAOA, RAD51AP2, HOOK3, LDHAL6B,
PDE7A, OR8B4, AHR, FLYWCH1, ZNF827, RTL8C, BTBD17, PPP5C, TUSC3, ATG12, GIN1, ZC2HC1B, OR5H6, ADGRL3, ATCAY, DRC11, IZUMO1, SHMT2, DACT3, GNG8, SOFU1, FAM114A1, FCER1G, SPINK8, TIMP3,
TMEM225, MTHFD2, MTMR6, PCSK1, SPAG4, NTN3, PRTN3, RNF32, ITIH6, SP6, SNPH, ZNF491, ARNT, CDKL2, OR14C36, EFCAB9, ASZ1, GIGYF1, PLA2G4C, LSM14B, PCDHGB6, DEFB136, ANAPC16, SLC68A1, LMBRD1,
GPR157, YTHDF1, SLC25A32, RBM12B, TRARG1, TNFSF13, SEC14L3, APBB1, CDPF1, ZNF792, GPR158, TTC13, STMP1, BAX, BAMBI, SLC43A3, NENF, SERGEF, FIRRM, TCEAL4, MS4A2, CD74, SGCE, MMP20, CETN2,
ANKRD27, GMEB2, LIF, PPFIA2, MIMS2, ABHD6, TXLNB, MAGEB4, GNG2, TMEM91, FAM81B, CDKN3, MIGA1, MITF, CNNM1, TFAP2C, LAG3, GTF2H5, NCCRP1, APLF, VAT1L, D2HGDH, LRP3, ACADVL, DMPK,
GSTA5, EPHA1, GMPR, IFNW1, YWHAB, ZIC5, BBOX1, TBC1D17, VWA8, ZFP42, PPM1N, ZNF148, TCEAL3, CAMK1, PCP2, VCAN, UTS2R, MCAM, KCNA7, ACSS2, MAMDC2, KLHDC7A, IRX2, MIER1, SSH1,
ARHGEF28, SRD5A3, SLF1, LBX2, MAB21L2, ESRRA, SNX3, SLC25A52, BCO2, CD40, SLC25A18, TIGD6, ADAMTS6, ZNF691, SGSM2, CTTNBP2NL, CCDC34, FGGY, TAS2R9, GALNT15, DUSP4, OR2T4, CADM2, USP14, SLC30A4,
SERP1, PAGE2, AP4M1, TBX6, TMPRSS9, CCSAP, PFN2, ANKRD10, DBP, MAGEB6, SUCLG1, MECR, USP51, LRP12, MAPKBP1, OXGR1, SLAMF8, OR51F2, CA4, MSRA, POR, TLR5, SLC13A5, BZW2, ACTC1,
TSNAX, PTCHD1, KANK1, ANKRD26, KIAA0753, NCBP3, PRLH, ACTN1, NMUR1, CEP76, PLA2G6, PLEKHO2, IFT70B, GNPNAT1, TRIM2, GATAD2B, RNF19B, LRRC10B, ADPRH, USP4, HNRNPH2, TOP3B, SPMAP1, ZDHHC11, CCDC92,
CEP41, OR14I1, HOPX, ATRX, IGFBPL1, TNPO2, CLDN19, AMN, ATG101, SPOCK1, CELF1, CCDC42, LGR6, PGP, BRAF, SNX12, SERINC5, ACSM5, ADGRE2, LURAP1, AASDH, GOLGA4, SNCB, ZNF385B, SOCS4,
TOM1L1, OR5M9, TAPT1, ARMH4, DCAF5, OOSP2, HBZ, SCAF4, XPO4, UGT1A8, CDC42EP2, CD96, GLS, LRATD1, MX2, ZNF692, SNX27, DNAJC13, ADAMTS16, MAP2K1, CSRP3, REXO5, TJP3, MAPK1IP1L, PLEKHA7,
ZNF831, RNPEP, SLC25A41, AGTPBP1, DDIT4L, TIFAB, BSCL2, MAFF, GUCA2A, TSHZ3, SPATA21, GCAT, UBXN2A, C2orf72, IP6K2, OR11L1, OR4F6, KPNA4, GLIPR1L1, RABGAP1, SLC48A1, PGLS, CFAP46, ANOS1, TMEM39B,
TNFRSF25, MIDEAS, CLDN15, ZNF575, TEKTL1, C5orf52, ALG12, ZNF7, ADA2, NIBAN3, TMEM87B, CLSTN1, FZR1, CPNE9, DZIP1L, OBSCN, ACKR1, ACER2, KIF1A, SOX10, SH2D2A, SS18L1, CHPT1, EFCAB3, ZBTB16,
KLHL6, LRRC8D, RDX, SPOCD1, PPCDC, BMAL1, AXDND1, ZSWIM1, TNS3, SREK1IP1, ARHGAP44, ARHGDIG, PRKCA, RGS1, PIGN, RNASE10, CD69, SLC37A3, LRGUK, MEX3B, SLC6A9, ASTN1, TRAM1, KASH5, BCAN,
HLA-E, LIPF, PLIN5, OR4M1, ZNF444, JAKMIP3, IMMP1L, PPP4R3B, NAXD, TTLL10, RILPL1, TUBA1A, CCDC185, HOXA11, CLEC11A, KRTAP22-1, ELOA, CALR3, VASH2, WDR83OS, TBCCD1, RUNDC3B, RIPOR1, SHC2, CBFA2T3,
PRMT2IP, SUV39H2, MAPK1, TNKS, DEFB135, TMEM147, CBR3, COX4I2, OR4L1, PCDHGA12, GCC1, AUP1, PCDH18, GFI1B, LEF1, NXPH4, LGALS7B, OR10G8, CFAP77, OAS1, SAMHD1, DIS3L2, LPCAT1, CIPC, CAST,
FOXO3B, ZNF341, CTHRC1, GPX8, GOLGA5, MSRB1, TMEM156, XRCC1, SLC5A6, LXN, SIDT1, KCNH6, OR3A1, RAD54L2, DLK2, PTTG1IP, SLIT1, SLC38A1, RBM34, FADS6, ITGAL, SLITRK5, PPP1R18, TKFC, TMEM165,
CASP5, DZANK1, BNIP3, GLTP, TAGLN2, APOM, PLXNB2, SLC52A2, MAPKAPK2, CLEC1A, PAIP2B, TFPT, MKNK2, NLRP10, ACSM4, HSP90AB1, SAP30L, DET1, GFRA2, THAP7, NFATC2, PHLDA1, BLZF1, DRC2, SLC26A2,
PPIF, MAFG, SCRT1, PXDN, ZBTB26, MARF1, ADGRG4, ESCO2, CBLN1, GIMAP6, TENT4B, SEZ6L2, SEZ6, OR52L1, HECA, OTUD3, ARNT2, BMP1, LARP1, FBXW9, CCNB2, NAP1L2, NEUROG2, QTRT2, CTXN1,
LHFPL4, TEX11, SHANK1, IGF2, MAST1, SPATA12, POC1A, C18orf63, C1orf74, DCDC1, ZNF292, MST1R, SPSB3, RAB11FIP5, CATSPERQ, GABRP, RASA4, DNAJC18, DCTPP1, NME7, ORM2, C15orf61, GPR180, HMCN1, MGAT3,
NMRK2, CHD1, SLC10A2, RAG2, AFP, LEPROT, ACOT11, CYP4V2, USP49, DOK4, MAP3K1, BNIPL, TET1, DAXX, ZNF350, XXYLT1, SEPTIN12, PDGFRA, ATP9A, FSHR, PLA1A, ANKRD13B, RUSC1, CYB5R3, CTDSPL,
PEX7, DHRS9, VCPIP1, TMEM92, WASHC2C, PPME1, REV1, IL1RAP, NTN1, OR52M1, SLC15A3, DKK1, TLCD3B, JRKL, VEZF1, CCDC90B, WDR81, KREMEN2, LRRC23, KCTD12, AQP4, TBCEL, EXOC6, ITPK1, JPH1,
ETS2, PRR23C, GAS7, HADH, C2orf15, AADACL3, TPK1, XAGE3, IGF1, ERO1A, KXD1, PXYLP1, FAM217A, PPM1G, VSIR, MAML2, TBR1, SCN4A, BTG1, PYHIN1, ARMH2, FGL2, RNF112, GZMA, IL40,
ESPNL, HTRA3, MAP1B, PIAS1, GSTCD, ZNF70, HSPA13, POTEF, DERL2, NUDT15, RIMKLA, APEX1, ANKRD52, MXI1, H2BC17, ABCG2, NIPAL4, TMEM81, FHIP2B, RYR3, KISS1, AKIP1, HTR3E, FAM120AOS, ELF3,
GPR18, ZNF92, FAM227B, OR5M1, FBXW4, ABCC1, EDDM3B, CLDN5, EMC2, GLB1L, ZNF141, RBM15, AGXT2, MMP1, NRGN, PWWP2A, GAD1, DMRTA1, GID4, FAM234B, TRPC3, METTL25, TM4SF20, PDZD8, USP13,
EFCAB11, CRYBB1, CCL28, PSMC3IP, DBX2, KRTAP29-1, MAG, STK16, EIF2A, NECAP1, C19orf25, DRD1, SLC16A6, SALL2, TXNDC15, ZDHHC3, PATE1, ZEB2, TRIM60, OR1L6, LILRA5, KIF22, PDK1, KBTBD13, SH2D4A,
PZP, CDHR4, IGFBP1, FCRL6, SUSD3, NKAIN1, CLHC1, SMCP, ITPR2, SOST, CPSF4L, GNG10, RTKN, KIF1B, RAB4B, CD55, MND1, CSF3, VIPR2, DNER, ITGA1, PUM1, MYOCD, SLC66A1, YTHDF2,
OR4C13, DIO2, DUSP12, RMND5A, QSOX2, RGL4, CX3CR1, RDH16, MTMR9, CLVS2, SLC22A13, CHRNA1, UPF3A, L2HGDH, STEAP1B, TIMP1, DLX1, PDCD1LG2, NMNAT1, CLU, GALK2, HNRNPA2B1, GPR119, AQP10, PON3,
HIPK3, ARHGEF12, MAMLD1, FMC1, EPC2, EPB41, NT5DC1, UBE2A, FCHO2, TNFSF13B, CPZ, B3GAT1, PHKG2, TAL1, CCL1, FAM117A, CDK2AP1, TIMM8A, DCAF8L2, DNAH14, SNX32, OR7D2, DOLK, SLC38A2, ZNF236,
MTNR1B, OLFM2, CTCFL, TMPPE, VMA21, ATXN7L2, GRM8, OR1E1, ASNSD1, RCHY1, SNX31, KLF13, GIGYF2, ZFP41, TNKS2, PGC, CNTNAP3B, TBC1D20, CAMLG, PMFBP1, GGA3, KCNC2, SLC24A5, ZNF143, ZNF485,
SLC5A7, RMC1, PVRIG, SLC31A2, FAM194C, TMEM232, OR10J1, KIF3A, LAMP3, COQ10A, DDX17, GCDH, PDS5A, IFRD1, SLC2A14, SERPINB13, SLC35A3, SLC39A4, ATAD3C, KIR3DL3, PCM1, CENPP, RABL2A, C10orf105, JPH4,
NGF, ZFYVE26, CMTM4, FRAS1, CDRT15, ARMCX1, NMS, SERPINB6, SLC25A22, GLO1, SMPD4, TMPRSS2, OMG, UBE2G2, IQCF6, ELL3, FBLN7, STRN3, SGSH, RERG, CTSV, CACNB1, SNX13, OR5M3, PAQR6,
LTBP1, LCE3A, STX6, CTSL, MTHFSD, MISO1, ZBTB18, RANBP3, EFNB3, NTM, LEFTY1, ZNF799, S100P, BMP5, NRG1, ZNF268, MBD3L1, POC5, CEP95, CHMP4A, TSLIG3B, TRIM68, EEIG1, CKAP2L, ELF4,
PPP6R3, INSR, UBXN6, TMEM222, CYP2J2, ZNF804B, DMGDH, STAT2, SHLD2, PPIH, IRX3, SLC28A3, ZNF469, XIAP, CD200, MIDN, PLEKHG5, ZNF324, ACAP2, CHL1, SP3, STK35, OR2T6, PDCL, PDCD2L,
CARM1, HOXB8, ZCCHC10, HOXB9, ITPKA, ZNF8, AGXT, OR51E1, IGSF1, UNC93A, GNA13

Link: https://depmap.org/portal/cell_line/ACH-000401
